Organism: Saccharomyces cerevisiae S288C
Source: Gene Ontology annotations
Aspect: biological process
Evidence codes: IBA biological aspect of ancestor; IDA direct assay; IEA electronic annotation; IGI genetic interaction; IMP mutant phenotype; IPI physical interaction

Genes annotated directly (5):
- HIR1 (Hir1p): involved in, IGI with HIR2 PMID:23962978; IMP PMID:23962978
- NCB2: involved in, IMP PMID:9023340
- MAF1 (RNA polymerase III-inhibiting protein MAF1): involved in, IGI with RPO31 PMID:11438659; IMP PMID:11438659; IPI with RPO31 PMID:11438659; IDA PMID:16762835; 4 more
- KNS1 (serine/threonine protein kinase KNS1): involved in, IDA PMID:22364741; IGI with MCK1 PMID:22364741; IMP PMID:22364741
- HIR2 (Hir2p): involved in, IGI with HIR1 PMID:23962978; IMP PMID:23962978

GO term: negative regulation of transcription by RNA polymerase III
Any process that stops, prevents, or reduces the frequency, rate or extent of transcription mediated by RNA polymerase III.
Identifier: GO:0016480
Synonyms: down regulation of transcription from RNA polymerase III promoter; down-regulation of transcription from RNA polymerase III promoter; downregulation of transcription from RNA polymerase III promoter; negative regulation of transcription from Pol III promoter; negative regulation of transcription from RNA polymerase III promoter
Parent terms: is a regulation of transcription by RNA polymerase III; is a negative regulation of DNA-templated transcription
Regulates: negatively regulates transcription by RNA polymerase III
